# nhr-6 (Nuclear hormone receptor family member nhr-6) (part 1 of 2)

Organism: Caenorhabditis elegans
Source: GTRD 18.06
Method: at least one ChIP-seq meta-cluster of the factor in the promoter, -1000 to +100 bp from the transcription start site

Bound genes (3355):
rpl-34, him-19, ndc-80, ess-2, C24G6.10, F35A5.10, ndub-8, W03B1.9, ttc-7, gbas-1, ubql-1, mat-1, C50B8.5, penr-1, sqd-1, metl-9, tufm-1, nol-10, sdha-1, F47C8.4, C06B8.t3, brc-1, spc-1, C05B5.5, rde-4,
gcn-2, F59E12.14, 21ur-10547, C53D6.20, mboa-7, 21ur-1572, vab-10, Y38F2AR.14, twk-5, his-68, ral-1, rpl-35A, F53H4.4, trr-1, mir-66, F40F9.14, cogc-2, T04C4.3, F13D12.11, ztf-7, hcp-4, Y82E9BR.30, 21ur-2072, nex-1, C14F5.11,
T22G5.3, alh-8, pde-12, pdr-1, vps-25, F49D11.t1, ZK20.9, san-1, mtx-1, F55F8.3, eri-5, sdz-1, T10B5.4, ima-2, ubr-4, 21ur-7722, xpa-1, nmad-1, tbc-14, melo-2, lelo-4, cox-4, mre-11, scc-1, dlst-1,
gss-1, M01E5.4, F58G1.11, Y25C1A.8, C47G2.3, Y47H9C.8, 21ur-8200, W03F9.1, ZK816.3, oga-1, C41D11.3, T04C10.8, Y47G6A.14, gtbp-1, 21ur-11261, cdkr-3, vps-4, linc-8, F08G5.3, Y71G12B.35, ucr-2.1, snrp-40.1, B0250.19, F59A7.8, Y97E10C.t1,
stam-1, ufbp-1, Y75B12B.11, rsp-1, Y43F8B.2, T18D3.6, wrm-1, lep-2, lgl-1, rpl-11.2, arrd-19, spig-12, ubc-18, seip-1, ints-5, nhr-154, F20D12.12, C26C6.12, epc-1, pqn-68, T01B6.10, plk-1, vps-37, 21ur-6860, sec-15,
vha-12, plpp-1.3, guk-1, T12B3.8, cts-1, Y46E12BL.9, srh-170, mrpl-12, F55G11.8, C17C3.22, dad-1, symk-1, C30C11.14, dhhc-9, F40F9.15, R10E4.1, 21ur-6609, K02F3.2, Y59C2A.2, 21ur-3785, W09B6.4, 21ur-6749, F26E4.14, rpn-12, wip-1,
T08G5.11, srpr-1.1, C33B4.4, mtch-1, F59C6.18, mdf-2, mrps-31, W09G10.t3, sco-1, 21ur-15099, Y46E12BL.2, Y48C3A.25, 21ur-11384, mpc-2, F28F8.12, ZK1067.t1, fau-1, rps-15A, snr-3, F52H2.9, T19C4.16, lron-8, tdpt-1, rpl-38, knl-3,
T14F9.21, F55A11.13, pck-2, epg-7, F53F4.12, nap-1, 21ur-8451, F22E5.6, mppb-1, srpr-2.2, rnr-1, unc-85, T26G10.1, rpl-29, T05A6.14, Y54G2A.26, hyls-1, vps-33.2, Y37E3.21, aat-3, mix-1, cup-14, asg-2, 21ur-10851, 21ur-11529,
sor-3, D1005.10, Y57G11C.3, cnp-3, T21B4.19, W04C9.2, T28D6.15, F31D4.2, Y38E10A.24, vha-14, B0280.21, mrpl-45, rps-27, egg-5, pgph-3, hrpr-1, mog-1, F12F6.14, phaf-1, ctnb-1, mir-5595, sup-35, T14F9.13, 21ur-3838, pkhm-2,
rps-23, clic-1, trm-2A, 21ur-11431, tbcb-1, C07E3.9, C28G1.8, lin-46, usp-33, algn-13, nsun-5, tts-1, mir-4936, ZK945.12, rsp-5, vha-13, Y97E10AL.4, C05B5.2, abi-1, ZK829.13, C14F11.14, kxd-1, btf-1, fld-1, T28D6.13,
T14F9.t1, dpl-1, syp-4, C04A2.11, nhr-105, K07C5.3, srh-89, T13H2.8, spd-1, cct-6, F47G4.9, hlh-30, C02F5.15, 21ur-5852, daf-31, arf-1, rheb-1, tin-13, C04A2.8, kgb-1, clsp-1, H09I01.4, clec-78, R12C12.8, dve-1,
ZK546.20, aka-1, F56C3.t1, F09B9.t1, fars-1, sls-2.15, C34F11.10, dnj-22, 21ur-8450, ire-1, sls-2.14, pqn-92, rps-27A, nduf-2.2, 21ur-6602, Y104H12A.t1, unc-60, eif-6, F12F6.13, C56A3.5, rps-25, C55A1.6, F12A10.8, col-38, F57G12.1,
prpf-4, acdh-1, Y38E10A.t1, 21ur-8832, Y15E3A.7, sftb-1, C09H10.13, Y43F8C.22, C46C2.8, lin-40, unc-16, 21ur-10359, Y60A3A.21, try-3, eelo-2, W07E6.5, smu-2, F33H2.3, mrg-1, Y71H9A.9, W09D6.t1, Y17D7C.3, 21ur-386, Y17G7B.18, Y87G2A.1,
eef-1B.2, C16H3.3, tmem-184, wve-1, mrpl-49, K06H7.2, rbd-1, 21ur-12444, K02F2.11, Y69H2.7, mlcd-1, ergi-3, F42A9.11, 21ur-6144, Y46E12BM.1, F09E5.11, 21ur-14027, ceh-38, F28F8.t3, cccp-1, Y7A9D.t2, lin-53, cebp-1, F54D5.9, tag-281,
polq-1, pcaf-1, C26F1.13, ZC506.1, srg-19, rte-4, sec-12, F09F7.6, scpr-1, rpl-32, pdtf-1, 21ur-15064, C26E6.16, rif-1.1, W02H3.t1, trmt-10A, rps-21, Y57G11C.1135, pnpt-1, T23F6.3, Y39A1A.21, vps-72, gei-14, ddx-15, C33G3.12,
ric-19, xnp-1, eaf-1, tbc-11, C41C4.16, T10E9.8, Y39G10AR.11, tth-1, Y39A3CL.7, rnf-1, W04C9.6, clec-4, 21ur-5867, B0393.10, rsr-2, Y111B2A.34, jhdm-1, efr-3, W02G9.t2, usp-14, rfp-1, ubc-9, C08C3.10, T21D12.7, syf-2,
Y67D8A.7, 21ur-8430, E03E2.t1, C53C7.t1, F56A8.3, dhhc-10, F35G2.1, F28F8.t4, F55A12.5, ZC449.t1, cebp-2, Y39G8B.2, K11H3.11, T07F10.3, 21ur-12119, mir-73, hpr-9, T02E1.2, T08B2.t1, rcq-5, metl-1, E01G4.7, ddx-17, T23G11.11, K03H9.12,
snrp-3, C06B3.6, K02A4.3, K02A11.9, K03H9.8, xpo-7, C04A2.t1, 21ur-506, egl-27, Y75B8A.41, nhr-65, enee-1, ekl-5, 21ur-9826, K05C4.2, W06D4.3, Y53F4B.47, Y37D8A.4, atf-4, erfa-3, Y24D9A.6, E04F6.6, rps-24, hmp-1, 21ur-3718,
F19B10.1, B0212.7, Y37A1A.4, ogt-1, mir-353, F40B5.2, sptf-2, C25F6.23, eas-1, R08C7.16, M163.13, F27C1.17, rpl-7, F32D8.13, C39E9.12, tost-1, hecd-1, rps-3, hrpf-2, 21ur-13854, B0303.7, T05A8.9, rsu-1, 21ur-11090, Y75B8A.28,
act-1, ppcd-1, fbxa-176, aqp-10, F08G2.12, Y41D4B.4, tin-9.1, phb-1, cyn-11, rbg-2, C38H2.2, rpl-39, nhr-49, linc-60, D2021.6, copg-1, F19B10.13, F42G8.16, T19C3.11, C51F7.3, piit-1, lhgd-1, R13A5.16, rpt-1, Y39A1A.22,
21ur-2031, rpl-26, Y41C4A.9, nhl-2, clec-87, ajm-1, B0244.t2, cox-14, F39C12.1, C16D9.10, klc-1, F41H10.3, K06G5.6, tba-7, sls-2.8, F53C11.5, F43G6.4, clec-126, epg-5, drap-1, 21ur-9907, trap-4, sym-4, epg-6, gst-42,
thoc-7, cert-1, K04C2.11, R11.t2, exos-7, cel-1, T21H8.8, F41A4.t1, K07A1.t1, Y42H9AR.4, vrp-1, him-17, T19E7.22, D2096.14, F22H10.3, col-167, F25B4.4, Y7A9D.62, R10E11.10, Y54G11A.17, ecps-1, nex-2, C43G2.26, prx-1, M01E5.t1,
21ur-9639, mef-2, ahcy-1, sin-3, Y39B6A.37, acs-2, ndab-2, hrpf-1, trpa-1, rab-14, lsy-2, ZK1236.5, Y71F9AL.19, hint-3, ppfr-1, R07E5.17, mir-44, fkb-6, ZK795.2, T21B10.4, F09E5.9, C54C6.9, mir-1831, mir-229, 21ur-12798,
pat-4, exos-4.1, D1053.2, 21ur-7216, R05H5.3, W01D2.9, Y38A10A.10, 21ur-12437, tufm-2, fos-1, 21ur-152, C36E8.11, fbxa-74, F13A7.14, Y37E11C.3, ttc-5, F55A12.16, usp-3, C04G6.4, F29A7.6, riok-1, par-3, linc-33, col-117, K10B3.5,
nlp-40, W01H2.11, wdr-5.3, ubc-7, C16H3.6, mekk-3, ccdc-12, ZK899.1, tmbi-4, Y53F4B.48, cul-3, atp-5, F32B5.6, mgrn-1, cdc-48.1, 21ur-13723, F08G2.4, F13H8.11, tsn-1, 21ur-4621, gldi-2, F46F3.14, F07A11.15, bet-2, aip-1,
T25G3.3, dpsm-1, ift-81, 21ur-2397, C33C12.1, C38H2.4, F57C12.2, F25D7.11, Y74C9A.6, smgl-2, K07C10.2, imp-2, ZC328.5, unc-76, egl-4, T06D8.9, snf-6, K10C3.10, 21ur-4748, T24B8.7, T10D4.6, rae-1, uba-1, ran-5, F58G1.12,
C07A9.14, praf-3, C26F1.14, Y48C3A.20, pch-2, lin-54, 21ur-14806, cytb-5.1, 21ur-1139, rom-4, tim-1, F11A10.9, W04B5.3, F47E1.9, Y17D7B.13, C06G1.t1, daf-15, F48F7.6, gcy-11, tbg-1, fahd-1, 21ur-4971, W06B11.7, T28H10.2, lin-42,
thum-1, 21ur-14870, F28C10.3, let-383, C18A3.12, C42D8.t1, cyk-4, F26F12.3, ippk-1, F55A11.10, R03E1.t2, C13F10.6, mfsd-8.1, 21ur-6721, C32D5.14, K10B4.3, F52H2.t2, R10E11.6, F38E9.8, C17F4.7, pcmd-1, F08B6.1, bli-4, spd-5, rpb-3,
mdt-19, ifc-2, mtg-1, spat-1, ZK899.12, F08G12.3, T24B8.22, romo-1, Y37B11A.3, R07E5.16, linc-54, ain-1, tag-234, C17E4.10, W04D2.7, F09G2.2, clu-1, znf-598, ZC404.17, slcr-46.3, aakg-4, 21ur-13358, lev-9, F53B3.5, rpl-9,
C39B5.2, T06E8.6, W06H8.17, Y41D4A.4, C05B10.19, pdi-3, taf-10, ife-4, lmp-1, F40F4.7, T14G11.1, slc-25A32, Y24F12A.1, nhr-50, trm-1, idpp-5, mab-10, dyn-1, nrde-2, Y71H2AM.3, cyl-1, cash-1, H35N09.t2, mcm-3AP, F54D5.22,
sls-2.9, 21ur-8959, nos-3, C41C4.14, scyl-1, Y69A2AR.18, F10D7.5, R144.16, dhhc-4, acl-2, C53H9.3, dpy-22, H06I04.8, T06C12.12, rps-10, 21ur-2469, bra-2, abhd-11.2, C18C4.17, cpsf-1, sls-2.5, srrt-1, F16B12.6, zip-2, M163.19,
abcf-2, pha-4, hlh-11, vps-35, lin-7, lec-10, Y39A1A.t1, nosr-1, attf-2, M01H9.3, F52B10.16, F17C11.12, nipi-3, K04G7.1, nac-3, 21ur-8660, ddp-1, F55A11.1, pri-2, C26B2.7, F41H10.4, ccnk-1, Y57G11C.5, tif-1A, R13G10.5,
iff-2, mrpr-1, T08A9.t1, sls-2.1, vdac-1, znfx-1, fib-1, col-185, ZK816.9, F37C4.5, T01B6.9, hmg-1.2, emb-1, 21ur-6515, dnj-29, jmjd-1.2, soc-2, top-2, prp-31, Y59A8B.12, F46F3.23, ckb-4, Y66D12A.28, Y73E7A.1, T09B4.t2,
F08G2.13, M03C11.3, F02C12.3, osgn-1, srpa-68, iscu-1, C52B11.5, C43G2.25, H14A12.8, T06G6.13, C39D10.1, hst-6, 21ur-10581, linc-91, Y59A8B.24, K10D2.5, C16C8.t2, C24F3.7, rbc-2, rbm-39, sls-2.7, T24E12.13, patr-1, 21ur-8477, cest-17,
pph-4.1, Y45G12B.2, nsun-1, rps-12, spe-9, spe-39, F28H6.t5, Y52B11A.3, urm-1, K02C4.5, ZK757.7, C18A11.t2, spat-2, fbxa-33, nhr-228, K02G10.14, lrk-1, lin-35, F55G7.1, F31E8.15, 21ur-6499, Y54E10A.29, F56F3.10, chin-1, skih-2,
F54E7.11, cept-2, hat-1, K09A11.t1, ZK994.7, Y73B6BL.284, T07E3.4, srh-16, D1046.t1, mma-1, F57G12.4, zwl-1, Y38F2AR.16, B0041.8, C15C6.3, C06G4.t1, C25D7.18, F42C5.16, rpl-23, ZK945.13, sti-1, ape-1, 21ur-10615, T11G6.5, tcer-1,
rpac-19, rpn-13, pqn-51, copb-2, crh-1, C42D8.14, 21ur-2361, F02E9.5, F52H2.10, 21ur-12499, C18B2.4, M02F4.t2, pqn-41, scav-6, pisy-1, K08B5.5, npp-19, cpt-2, ifo-1, xnd-1, Y77E11A.7, let-522, C41C4.15, gst-27, hsb-1,
21ur-10411, tram-1, 21ur-9277, Y51H4A.939, DL2.2, mcm-4, 21ur-1908, hxk-3, sas-5, H41C03.3, math-33, scl-2, 21ur-12380, ptpn-22, egl-45, F32A5.8, F53F8.5, Y41D4A.6, F27D4.7, eat-6, F47G6.t1, 21ur-11252, Y43E12A.7, T10B10.t2, pcs-1,
21ur-15445, zyg-1, C25F6.10, ZK20.8, fbxa-3, B0334.12, C01G10.7, pix-1, atf-6, 21ur-2375, C25F6.12, Y71F9AL.21, did-2, ife-3, nsf-1, K02A4.t1, his-31, sar-1, Y119D3B.12, hda-11, H06I04.9, crn-4, R03E9.7, npp-3, htz-1,
C30C11.5, lig-1, citk-1, C16C10.4, srr-10, F44A2.t1, uaf-2, C27H6.5, T03F7.8, ran-3, ced-9, Y73B6BL.29, Y71A12B.31, algn-6, T23G11.7, math-46, sym-3, T28B11.14, C36E6.2, Y66D12A.29, 21ur-8646, sri-5, acin-1, F08G2.5, Y54F10BM.9,
ltah-1.1, teg-1, T19A6.1, hop-1, M02F4.1, D2005.4, rpl-22, Y37A1B.t1, atg-18, C18D11.3, T04C12.15, ZC47.8, ppfr-2, kola-4, pid-3, kel-3, arrd-21, ced-5, 21ur-13550, metr-1, Y58A7A.5, emr-1, exos-8, 21ur-4406, F44A2.10,
rps-8, cbp-1, acl-6, R11.t1, inx-16, ani-1, T02C12.6, zip-4, ZK783.8, pbs-3, mir-80, R12C12.13, Y66D12A.t1, Y37B11A.5, rsl-24D1, mes-2, mrpl-39, 21ur-15028, mpdu-1, F09E5.22, txdc-9, F28H6.t6, lgg-1, mrpl-47, sluh-7,
C29F7.t2, tba-2, T19E7.25, nhr-58, fbxb-85, rps-17, F28C6.11, Y38E10A.22, F22E12.9, B0432.10, gda-1, ZK402.5, mcm-2, F08G2.17, pola-1, C37A2.8, Y53F4B.54, rps-4, mtcu-2, clec-170, ant-1.1, 21ur-5389, T08B2.13, F54D10.5, isy-1,
F57G12.6, K08D12.3, cri-2, nhr-133, B0495.9, hpo-9, F33C8.7, pro-1, F09E10.10, 21ur-941, Y105C5A.1268, rpl-19, yju-2, R12C12.6, 21ur-8729, sftd-3, C02F4.9, emb-5, Y38E10A.33, nola-3, linc-53, 21ur-4489, spcs-2, ZK973.8, nasp-2,
21ur-15103, bir-2, C27F2.9, F53C11.4, anr-20, nstp-6, C25F6.26, eif-2Bgamma, F48C1.3, sri-39, ash-2, unc-94, T24H10.11, W06F12.5, Y39A1A.29, rps-6, hmg-11, K08A8.8, W09G12.7, T10E9.2, C16D9.11, Y39B6A.43, him-10, 21ur-5828, T19D7.6,
ipla-2, 21ur-10205, cox-5A, hsp-90, rab-8, rpl-12, lin-23, C50F4.1, sucl-1, let-721, R05G6.5, F36A2.9, fbxc-29, C34C12.2, pmlr-1, T04A8.8, T08A9.15, W03C9.5, lin-25, rpn-6.1, vps-32.1, eri-12, WBGene00021803, C14F11.11, usp-4,
C10F3.15, 21ur-4291, ZK1098.3, fbxa-77, cap-1, prp-40, 21ur-14295, mpz-5, rec-8, T10B5.3, swp-1, pqn-80, eef-1A.1, F53G12.16, C52E4.7, rpn-8, trpp-9, taf-3, F52H2.12, 21ur-7288, F01G4.4, sec-61.A, K02E10.6, mrpl-37, Y23H5A.9,
21ur-7280, F26F4.14, C17D12.t2, 21ur-6650, tag-353, T21B4.18, 21ur-1261, rbg-1, 21ur-13995, F33H2.6, rpl-21, Y75B8A.7, znf-782, snr-6, madf-11, F53C3.6, F08B12.4, aps-3, nhr-119, F56A8.10, vha-9, K04C2.10, elt-2, ada-2, rme-1,
cep-1, F44B9.11, set-2, lsm-5, his-64, ife-2, F44E2.8, pbrm-1, pqn-87, col-10, 21ur-12205, K09E9.3, hsp-60, rpl-4, pole-4, C16B8.t2, kin-1, T06E8.4, mrpl-17, T09F3.4, wwp-1, C16C8.t1, rfc-4, psf-1, R166.2,
mex-5, F43E2.1, trap-3, par-2, misc-1, F36D3.1, F25D1.11, spat-3, K07H8.14, F38E11.9, Y23H5B.10, C43G2.t1, 21ur-220, fbxb-58, 21ur-8481, F12F6.11, hyl-2, rpl-13, dnbp-1, 21ur-5511, M163.12, F08B6.6, sna-2, T26C11.9, Y82E9BR.t1,
pms-2, C35D10.18, ZK154.t5, F44E5.5, W04A8.1, Y67D8A.6, com-1, clec-66, mtm-3, C05A9.6, tsp-13, R04F11.5, W04D2.14, F40F8.11, K12G11.12, rps-7, rab-7, max-2, W02C12.4, kcmf-1, atx-2, klp-15, mbk-1, exoc-7, ego-1,
gstk-1, linc-118, Y49E10.34, ZK795.3, his-67, ubc-6, daf-19, 21ur-8796, unc-59, F33C8.8, supr-1, nhr-112, Y73F8A.1165, K10D6.6, dnj-16, D1005.4, W03H9.2, acdh-11, lec-4, F47G4.13, pigb-1, npp-13, egas-1, ima-3, edc-4,
ucr-1, sma-2, algn-5, F29G9.10, coa-5, C53C7.t2, ZK1321.4, F52B10.15, H06A10.3, R04E5.9, cTel55X.1, rcat-1, W06B11.9, 21ur-4034, lem-4, rps-20, pafo-1, Y69A2AR.39, sas-6, C18F10.7, C14A11.9, Y66D12A.10, F54C4.4, pbs-2, mir-72,
npp-25, acaa-2, rbg-3, hda-1, mdh-2, T20D4.13, mir-786, F02E8.4, prx-19, F52B10.11, 21ur-6245, Y34B4A.15, asna-2, gyf-1, T09B4.21, taf-6.2, phip-1, T13H2.6, 21ur-10927, icd-2, F08G5.t1, F55H12.7, nhr-25, prp-19, F26E4.17,
F54C9.16, 21ur-12468, 21ur-9596, daf-22, Y37E3.27, R160.11, ssup-72, JC8.17, T19E7.29, cct-8, popl-1, F10E9.5, adbp-2, F10E7.12, R186.8, Y38E10A.30, C16C2.7, npp-16, C49A9.10, linc-78, rpl-18A, bcat-1, C16C2.9, scpl-3, C52B9.15,
gsox-1, F58F12.1, noca-2, F25D7.9, Y71H2AM.20, aars-2, T04C10.7, C56A3.4, cox-5B, cyd-1, nssp-71, lmtr-3, dbt-1, VF15C11L.1, cyn-7, F28A12.7, T07A9.12, ndab-1, T01D3.6, perm-3, Y71G12B.13, dnj-14, 21ur-7899, D1007.20, H35B03.2,
lias-1, ZK930.4, figl-1, rpt-6, sre-23, 21ur-865, gldr-2, C18A3.14, rpl-6, T22C1.17, ZC449.10, F15G9.8, ccf-1, M04B2.12, F56G4.6, rtcb-1, Y75B8A.23, C34D10.1, F18H3.1, sars-2, Y87G2A.18, ekl-1, Y48G8AL.17, T27A8.8, mib-1,
mcd-1, frg-1, zhit-1, 21ur-13138, T01B7.5, dnj-12, git-1, nol-58, C16D9.13, ile-1, pqn-20, K01G5.10, set-17, rft-2, K11H12.12, C35E7.t1, E01B7.2, C33G3.t2, mccc-1, ndua-7, gfi-3, mif-4, Y65A5A.t3, Y71F9AL.9, plrg-1,
B0280.22, cki-1, dnj-19, lmd-2, ftt-2, ragc-1, C37A2.t1, mep-1, 21ur-13468, let-504, mrps-17, exo-1, sop-2, C54D2.14, B0511.17, stip-1, par-5, srx-89, uggt-1, C04E7.t1, simr-1, dyf-2, C27C12.1, F14H8.8, F48C5.8,
C39D10.8, madf-9, W06H8.6, plp-2, Y110A2AL.t2, F35A5.8, dsh-2, srh-35, T12F5.2, rps-19, 21ur-13371, 21ur-8973, M163.15, F17E5.2, smgl-1, cnk-1, M02D8.3, T27A3.12, ril-1, fdx-2, drr-2, impt-1, 21ur-5251, phdh-1, vps-51,
egrh-2, nuaf-1, Y105C5A.13, Y41C4A.23, lpd-2, rpl-7A, F41C3.8, cdc-14, mnk-1, rpl-17, F01D5.12, atfs-1, Y66D12A.24, H06I04.12, F44E5.4, lin-38, 21ur-13751, erp-44.1, npp-12, wht-3, F38A6.7, C29A12.1, col-71, mfsd-13.1, C14C10.8,
F59C6.19, hmg-4, use-1, K08F4.14, F47B3.4, T23G11.12, fbxa-105, cnnm-2, T09B4.5, R11B5.3, T26C11.10, C17G1.9, Y38C1AA.16, tag-340, 21ur-8844, tbb-1, chch-3, B0350.84, C26D10.4, aps-1, C39D10.t1, F52D10.12, lron-10, zen-4, T28B11.17,
F09A5.11, srh-2, F31E8.10, rps-5, C27H5.9, arrd-7, T20F10.2, C17G10.14, R11B5.t2, T13C5.6, asb-2, akt-2, Y94H6A.3, cyn-3, sam-4, mog-4, spin-4, mom-1, Y48G8AL.19, F42A6.6, unc-14, hmg-6, unc-69, C09H10.5, sma-9,
Y48A6C.4, ndub-3, chtb-3, C34G6.13, piki-1, C04E7.7, H11E01.3, ZK697.16, wts-1, intk-1, Y39A1A.28, ima-1, eef-1A.2, fbxa-34, T22A3.11, rpl-15, sdc-2, 21ur-4109, K08F11.6, ekl-4, Y43F8C.t6, tre-1, pgam-5, F31F7.1, his-61,
C04G6.12, C53C11.5, 21ur-6279, F53A9.6, W09C5.1, nrde-4, C09B9.80, mrt-2, hut-1, C39D10.14, rps-29, fbxc-33, F42C5.14, rme-4, sdc-1, K08F11.7, F52B10.13, M01F1.4, trap-1, C14B9.t2, dhs-9, otub-1, rpl-37A, his-24, 21ur-9015,
F16A11.13, panl-2, F29C4.t1, C14B1.2, sta-1, rpb-7, T26C11.t1, ZC239.6, Y39G10AR.24, epn-1, T23H2.3, abtm-1, mir-60, copz-1, phm-2, T27A3.9, sec-24.1, sptl-2, moag-4, mrpl-15, fkb-2, ifb-2, F31E8.16, tbc-20, C08F8.9,
aqp-9, spn-4, Y57E12AL.1, smcl-1, C26F1.3, picd-1, gpa-9, snr-4, rpl-24, glit-1, F13G3.10, cgh-1, C47C12.8, F56H11.11, spas-1, R01B10.2, atm-1, 21ur-12378, C13C4.8, K04B12.8, lrpr-1, lgmn-1, W01D2.3, W03C9.11, T24B8.12,
rps-26, T10B9.11, K11D2.4, 21ur-3285, K08E5.10, col-2, F40F11.5, slmp-1, tag-266, R186.3, 21ur-11226, W04C9.4, fbxb-72, F54E2.1, C53B7.8, pcp-1, linc-22, let-607, F10E9.4, Y43E12A.4, ngat-1, dna-2, hach-1, K03H1.19, C17E4.17
